Organism: Sus scrofa
Source: Gene Ontology annotations
Aspect: biological process
Further genes annotated only to more specific terms: 691
Evidence codes: IEA electronic annotation

Genes annotated directly (1):
- HK3 (hexokinase 3): involved in, IEA

GO term: organophosphate metabolic process
The chemical reactions and pathways involving organophosphates, any phosphate-containing organic compound.
Identifier: GO:0019637
Synonyms: organophosphate metabolism
Parent terms: is a phosphorus metabolic process
Child terms with annotated genes: fructose 6-phosphate metabolic process (9); fructose 2,6-bisphosphate metabolic process (4); phosphocreatine metabolic process (4); phospholipid metabolic process (272); nucleoside phosphate metabolic process (387); glyceraldehyde-3-phosphate metabolic process (8); ribose phosphate metabolic process (190); fructose 1,6-bisphosphate metabolic process (5); beta-D-galactose catabolic process via UDP-galactose, Leloir pathway (4); thiamine diphosphate metabolic process (5); pyridoxal 5'-phosphate metabolic process (3); molybdopterin cofactor metabolic process (5); inositol phosphate metabolic process (14); organophosphate catabolic process (131); glucose 6-phosphate metabolic process (17); alditol phosphate metabolic process (11); organophosphate biosynthetic process (387)
